colon adenoma
Homo sapiens, Alliance of Genome Resources disease annotations

A colonic benign neoplasm that has material basis in epithelial tissue with glandular origin.

Identifier: DOID:0050912
Parent terms: is a colonic benign neoplasm; is a adenoma
Evidence codes: IEP expression pattern

Associated genes (7):
- AXIN2 (axin 2): marker, IEP PMID:11809809
- TET2 (tet methylcytosine dioxygenase 2): marker, IEP PMID:29875879
- CCND1 (cyclin D1): marker, IEP PMID:11375949
- CHKA (choline kinase alpha): marker, IEP PMID:10363580
- CCND2 (cyclin D2): marker, IEP PMID:11375949
- RAC1 (Rac family small GTPase 1): marker, IEP PMID:12865273
- RBP4 (retinol binding protein 4): marker, IEP PMID:25712946
